Melitten
Homo sapiens, DSigDB

Evidence: text mining of abstracts

Genes named with it (8):
- PLA2G4A (phospholipase A2 group IVA): PMID 20673225, 23646709, 22017759, 21544179, 22109081, 24250492
- APRT (adenine phosphoribosyltransferase): PMID 21518845, 20939566, 23562368, 24512991, 24707859
- HPD (4-hydroxyphenylpyruvate dioxygenase): PMID 23608813, 22172103, 23041543, 23149754, 23443963, 21144903
- MMP9 (matrix metallopeptidase 9): PMID 24675423, 22926441, 20082219, 20082219, 19969058
- KRIT1 (KRIT1 ankyrin repeat containing): PMID 20000583, 21222489, 21067198, 21142124, 21560167, 20307071
- ATP8A2 (ATPase phospholipid transporting 8A2): PMID 21518845, 20100509, 20017192, 22912820, 22613720
- PRDX2 (peroxiredoxin 2): PMID 23907549, 23907549, 24066982, 20969853, 21453681
- TNF (tumor necrosis factor): PMID 22008474, 21928088, 23651618, 21969711, 24250492
